GO term: sympathetic neuron projection extension
Species: Macaca mulatta
Database: Gene Ontology annotations
Description: Long distance growth of a single sympathetic neuron projection involved in cellular development. A neuron projection is a prolongation or process extending from a nerve cell, e.g. an axon or dendrite.
Identifier: GO:0097490
Synonyms: sympathetic neuron process extension; sympathetic neuron protrusion extension; sympathetic neuronal cell projection extension
Parent terms: is a neuron projection extension
Aspect: biological process
Evidence codes: IEA electronic annotation

Genes annotated directly (3):
- NRP2 (neuropilin 2): involved in, IEA
- S100B (S100 calcium binding protein B): involved in, IEA
- SEMA3F (semaphorin 3F): involved in, IEA
